Transcription factor: ZNF396 (zinc finger protein 396)
Species: Homo sapiens
Database: ChEA3, GTEx co-expression library
Content: the 300 genes whose expression follows the factor's most closely across GTEx samples

Co-expressed genes (300):
MAK, NSUN7, VIM-AS1, NUDT16L2P, TAS2R40, AOAH-IT1, LINC02288, ZNF763, LINC01271, KCNH7, ARMH2, GMPR2, P2RY13, FRAT1, LINC00593, CYP1B1-AS1, TPK1, PIGB, TLR8, ZNF20, CLEC4E, SLC31A2, OLAH, LINC02289, SPATA1,
CEACAM4, CTBS, STK16, NFAM1, NCF4-AS1, KIAA0825, CXCR2, HCG27, TLR5, ZNF701, TREML2, B9D2, AQP9, CEP19, C5orf67, SIRPB2, PIK3CD-AS1, EFCAB8, NLRC4, LHX4, PIRAT1, NLRP12, RNASEL, PTAFR, TLR8-AS1,
LINC01907, TMBIM4, FLOT2, PEAK3, CKLF, NME8, SLC9A8, KCNE3, LINC01270, NFE4, C16orf54, TSEN34, FCGR2A, ZNF319, TNFRSF10C, TRMO, ALPL, GCA, SLC22A4, MTX1, TLR1, ZNF429, ARL11, GNAT2, VSIR,
IFITM2, FPR1, GLT1D1, ASTE1, RGS18, FCGR1BP, MSRB1, YIPF1, RAB19, FBXL9P, IL18RAP, REM2, TIPE2, IGSF6, MMP25, NAIP, CPPED1, S1PR4, KBTBD7, CSF3R, CIDEB, HAUS4, CC2D2B, LINC02285, ARHGDIB,
TMEM260, ST20, RASGRP4, CLRN1-AS1, BASP1-AS1, XPO6, SWSAP1, SELL, IRAK4, HRH2, KCNE1, SMAP2, MKNK1-AS1, NOXRED1, FBXL5, IL17RA, ATP6V0E1, GPR141, ZNF230, EVI2B, CARD8-AS1, CXCR1, PLXNC1, AP5B1, LILRA2,
NUDT5, ITM2B, FUT7, CATIP, PPM1M, MNDA, ALOX5AP, GAPT, SLA, CSF2RA, ZNF467, ZNF746, ALPK1, AGTRAP, PIGBOS1, DUSP18, CARD6, UNC50, CLEC4D, CYB5R4, C14orf93, SELPLG, ICAM3, APOBEC3A, TLR6,
CCNDBP1, CSF2RB, IMPDH1, SH2D4B, CAP1, MPPE1, A3GALT2, FRAT2, C3orf86P, PIK3CG, IL10RB, LINC00243, SOWAHD, FADD, LINC01410, FPR2, ABTB1, UBR5-DT, DNAAF11, C5AR2, RARA-AS1, LINC02218, CATIP-AS1, RAB27A, ZNF687,
NMI, KCNJ15, NADK, MANSC1, ZNF354A, NCF2, SIGLEC9, MCEMP1, SMIM34, TLR4, DOK3, TALDO1, PRKCD, ACBD6, SLC12A9, ADGRE2, DHRS13, FCGR3B, H3-3A, HCK, SRBD1, ZNF780A, USB1, LPCAT2, ZSCAN32,
ZNF18, PYGL, FFAR3, TMUB2, KLLN, LINC01506, DYTN, TMEM234, VNN2, RPS6KA1, NFE2, SHKBP1, TMEM107, ARSG, C3orf62, PPP1R3D, ALOX5, MINDY1, NSUN3, NCF4, CSNK1A1L, IL1R2, GMFG, GEMIN7-AS1, AREL1,
ZNF641, HCLS1, SRGN, FGR, RGS19, LY96, CLEC4C, MSL3, PFKFB4, PXYLP1, LINC01993, PARP8, COP1, TBXAS1, IFT70B, TRIM27, LILRB3, DPEP2, MAPK14, CNGA4, LILRA5, CASP5, RNF149, RAB43, SPINK8,
MXD3, DYNLT4, UBXN2B, CMTM6, FCER1G, MYD88, SDF2, PELATON, LRP10, C19orf38, AQP10, CLEC4A, DHRS12, TMEM60, LINC00398, KCNJ2, ANXA3, NT5DC4, SENCR, RLN3, FAM157A, LINC01948, SIRPB1, MSL1, IRAK3,
TYW5, RP2, TIRAP, MGAM2, CACNA2D4, MKNK1, WDR5B, RAB32, RNASE6, HLA-C, STXBP2, ZKSCAN7, LILRA6, CYBC1, HCG14, XKR8, ATF6, TKT, STAM2, C10orf105, ZDHHC18, MILR1, LINC00528, SLC19A1, PGS1
